Gene set: PMC10164992-Table 3.xlsx-ERBB4 Co mutations-Gene ERBB4
Species: Homo sapiens
Database: Enrichr library Rummagene kinases
Study: PMC10164992
Set type: gene sets mined from supplementary tables of open-access papers
Resource: https://rummagene.com/

Genes (55):
- AMER1 (APC membrane recruitment protein 1)
- APC (APC regulator of Wnt signaling pathway)
- ARID1B (AT-rich interaction domain 1B)
- ATM (ATM serine/threonine kinase)
- BRAF (B-Raf proto-oncogene, serine/threonine kinase)
- CARD11 (caspase recruitment domain family member 11)
- CCND1 (cyclin D1)
- CDKN1A (cyclin dependent kinase inhibitor 1A)
- DDR2 (discoidin domain receptor tyrosine kinase 2)
- EIF4E (eukaryotic translation initiation factor 4E)
- EPHA3 (EPH receptor A3)
- EPHA7 (EPH receptor A7)
- ERBB2 (erb-b2 receptor tyrosine kinase 2)
- ERBB4 (erb-b2 receptor tyrosine kinase 4)
- ETV1 (ETS variant transcription factor 1)
- FAT1 (FAT atypical cadherin 1)
- FGFR4 (fibroblast growth factor receptor 4)
- FLT1 (fms related receptor tyrosine kinase 1)
- FOXL2 (forkhead box L2)
- FOXP1 (forkhead box P1)
- GATA2 (GATA binding protein 2)
- H1-2 (H1.2 linker histone, cluster member)
- IKZF1 (IKAROS family zinc finger 1)
- INPP4B (inositol polyphosphate-4-phosphatase type II B)
- IRF4 (interferon regulatory factor 4)
- KDM5C (lysine demethylase 5C)
- KMT2C (lysine methyltransferase 2C)
- KRAS (KRas proto-oncogene, GTPase)
- MAP3K1 (mitogen-activated protein kinase kinase kinase 1)
- MGA (MAX dimerization protein MGA)
- MITF (melanocyte inducing transcription factor)
- MSH2 (mutS homolog 2)
- MUTYH (mutY DNA glycosylase)
- NF1 (neurofibromin 1)
- NOTCH3 (notch receptor 3)
- NOTCH4 (notch receptor 4)
- PAK5 (p21 (RAC1) activated kinase 5)
- PARP1 (poly(ADP-ribose) polymerase 1)
- PAX5 (paired box 5)
- PBRM1 (polybromo 1)
- PGR (progesterone receptor)
- PIK3CA (phosphatidylinositol-4,5-bisphosphate 3-kinase catalytic subunit alpha)
- POLE (DNA polymerase epsilon, catalytic subunit)
- PTEN (phosphatase and tensin homolog)
- PTPRD (protein tyrosine phosphatase receptor type D)
- PTPRT (protein tyrosine phosphatase receptor type T)
- RICTOR (RPTOR independent companion of MTOR complex 2)
- ROS1 (ROS proto-oncogene 1, receptor tyrosine kinase)
- SDHA (succinate dehydrogenase complex flavoprotein subunit A)
- SF3B1 (splicing factor 3b subunit 1)
- SMARCA4 (SWI/SNF related BAF chromatin remodeling complex subunit ATPase 4)
- TBX3 (T-box transcription factor 3)
- TERT (telomerase reverse transcriptase)
- TET2 (tet methylcytosine dioxygenase 2)
- TP53 (tumor protein p53)
